ZNF90 (zinc finger protein 90)
Homo sapiens, ChEA3 tissue library, adipose

Content: genes co-expressed with the factor in samples of this tissue

Co-expressed genes (300):
WNT7A, MTND5P10, DRC5, MUC15, NACA4P, WASF4P, NUCLEOLINP2, PRKAR1AP1, GK2, AC005014.5, TAF1L, VEZF1P1, AC007238.1, KCTD9P5, PRMT8, FOXN3P1, RP11-274J2.1, WBP11P1, MYT1, HNRNPCP10, SEC14L4, HNRNPA3P15, EXOC3L4, HSPD1P1, ANP32BP1,
RP11-512F24.1, RP11-252I13.1, RP3-393P12.1, SLC34A2, EIF5AP2, SOCS5P5, SMARCE1P3, DCAF8L2, SFTA3, RNF5P1, BRD7P5, OR7E162P, PARP1P1, PKLR, KB-1205A7.1, RBMXP1, RP1-241P17.4, RANP6, RPL5P29, ATP6V1E1P1, RPL7P11, NACA3P, HNRNPA1P18, GS1-590J6.2, RAD23BP2,
DHX9P1, HNRNPH1P2, VPS35P1, NPM1P43, RP11-77P16.1, RPL12P21, RP1-136J15.5, AC079305.5, HSPD1P8, RP11-30M20.1, TCP1P1, CYCSP33, ATP5MC2P1, RPSAP25, EEF1A1P7, PA2G4P2, EXOC5P1, RPS8P6, AC104076.2, RP11-104D3.2, RP11-567G24.1, RPL36AP6, RPL17P20, CCT4P1, RPS8P3,
BTF3P4, RP11-543B16.2, BIRC8, EEF1A1P27, CTD-2122P11.1, AC009413.2, AC114755.4, RP11-313E4.1, HSPD1P2, RPSAP23, RP3-406A7.3, RP11-138H8.4, AC006445.6, RP11-829H16.2, AC068137.13, PKMP4, RPSAP11, CTC-398G3.2, RPSAP28, RP11-229A12.2, AC108039.1, EEF1A1P29, AF131215.1, CTD-2061E19.1, COP1P1,
RP11-204K16.1, RP11-214N15.5, RP11-272G22.2, RPS4XP21, RP11-296A18.5, RPL21P13, TECRP2, RPL31P11, H3P38, RP11-126D17.1, RPS17P2, RP11-329A14.2, PSMC1P11, RP11-379K17.5, RP3-406A7.1, BTF3P7, RP11-440K22.1, PROS2P, RP11-389O22.4, RP11-215P8.1, AC099535.4, RP11-458F8.3, EEF1A1P17, GRAMD2A, TGIF1P1,
RANP5, RP11-154D3.1, KRT8P5, ME2P1, SRP72P1, TUBB8P9, RP11-356M20.1, AFG3L2P1, COX5BP1, RP1-182O16.1, AC010492.2, NUFIP1P1, RPL17P51, RP11-147K6.2, PFN1P1, RP4-775C13.1, EEF1A1P15, CTAGE10P, RP3-417G15.1, EEF1B2P2, RPL24P4, RPS15AP9, RP11-343B5.1, RPL4P4, HNRNPA3P2,
RPL34P33, SLC25A5P8, AC016712.2, RPS15AP25, RP11-543E8.2, TCEA1P3, NUS1P4, LA16C-3G11.7, CTD-2102P23.1, RHBDF1P1, RP11-286H14.4, RPS4XP19, RP1-146I3.1, BTF3L4P3, RP11-538P18.1, PTBP1P, ENTR1P2, RP11-347C18.1, CCT5P2, SBF1P1, RP11-369G6.2, RPS4XP10, BRCA1, ATP5F1BP1, CTB-85P21.1,
NPM1P46, RP11-265B8.5, RPSAP31, RP11-307I14.2, RPL7AP60, EIF5AP4, RPL10P1, RPS19P1, RPS4XP17, YWHAEP5, PABPC1P10, ARL6IP1P1, YWHABP1, SLC25A5P5, RPL7P5, RP11-241J12.3, EEF1GP3, VTI1BP1, RP11-452K20.1, RP11-7D5.2, RP11-77I22.4, CNOT7P1, RPL18P13, FOXJ1, PIN4P1,
SP3P, RP4-803A2.1, RPLP0P11, EEF1A1P10, RPS23P7, RPL12P4, RPL4P3, ATP5F1AP7, TUBB4BP7, RPL7AP38, MYL6P2, HLA-G, DDX6P1, SUCLA2P3, RP11-429H5.1, RP11-109P14.8, RP11-164H5.1, PMPCAP1, MEMO1P3, AC016716.1, RPL29P24, AC009502.1, PKMP2, RPL21P6, AC092573.2,
KRT19P1, AC017079.3, RPS3AP22, API5P2, TBPL2, USP12PY, AC125238.2, RP11-85G20.2, NPM1P49, RAB6C, ANP32AP1, RP1-22N22.1, RPS7P6, RP11-490K7.1, RPL10L, RPS4XP6, RP11-388B24.4, EEF1A1P38, RP11-347H15.2, RPL36AP21, FAF2P1, RP11-325O24.2, CTD-2200P10.1, CTC-448F2.3, SEPTIN7P8,
HNRNPKP1, PSMD8P1, TUBB1P1, PA2G4P1, RP3-510O8.3, EIF4A1P6, RP11-815J4.5, HMGN2P40, RP11-305L7.5, RPL7P57, RP5-854E16.2, TUBB8P6, RP11-265G8.3, PKMP1, EIF5P1, RP13-75G22.1, CYCSP48, SLC6A14, RP11-367O10.1, PGK1P2, AC091654.7, RP11-641C17.1, CTAGE1, CTA-714B7.4, DYNLL1P3,
HNRNPA1P64, MTHFD1P1, TBCAP1, KRT18P43, RP11-166J22.1, RP11-730G20.2, UBBP4, PPP1R14BP2, RP11-676M6.1, SLC31A1P1, TBX4, PABPC3, RP11-28P17.3, GAPDHP29, RP11-451J24.1, CTD-2620I22.2, RP4-570O12.2, RANP8, PON1, AC000077.2, TMPRSS13, YWHAQP7, AC104131.1, CTD-2501O3.2, RP6-218J18.2
